ribonuclease H2 complex
Drosophila melanogaster, Gene Ontology annotations

A protein complex that possesses ribonuclease H activity, in which the catalytic subunit is a member of the RNase H2 (or HII) class. For example, in Saccharomyces the complex contains Rnh201p, Rnh202p and Rnh203p.

Identifier: GO:0032299
Synonyms: RNase H2 complex
Parent terms: is a intracellular protein-containing complex; is a catalytic complex
Aspect: cellular component
Evidence codes: IBA biological aspect of ancestor; IEA electronic annotation

Genes annotated directly (3):
- CG11164 (uncharacterized protein): part of, IEA; IBA
- CG13690 (uncharacterized protein): part of, IBA; IEA
- CG30105 (uncharacterized protein): part of, IEA
